PMC5005348-Table 2.XLSX-1 5 Fold Up-Transcript ID
Homo sapiens, Enrichr library Rummagene signatures

Study: PMC5005348
Set type: gene sets mined from supplementary tables of open-access papers
Resource: https://rummagene.com/

Labelled up (1167):
TNFSF4, EMB, ATP10A, CIB1, ATG101, FICD, CFLAR, TIMP1, PDXDC1, WSB2, CXCL12, SNAI2, ITGB1, PMAIP1, MINDY3, PIP4P2, TNFRSF11B, RAB23, SRPX2, HSPA12A, SH3BGRL2, MSN, HOXB2, TOR4A, MIER2,
IGFL4, SMAP2, PDE4DIP, JOSD2, DOK4, TAF7, MYORG, FILIP1L, GALNT2, CTHRC1, USP53, IL7R, WNT9A, CPE, EMC7, LPCAT4, SULT4A1, THY1, ADAM19, PCSK5, APBB1IP, ASB2, MOSPD1, CYGB, RUSC2,
GJA1, MAP1LC3B, RNF122, USP12, KDM4B, NET1, CYBA, PPP1R3C, SIX3, TXNIP, NDFIP2, SEC23A, OSTC, RAPH1, NUAK1, SLC45A1, ANXA4, SAMD3, SLC35D1, MMP7, ANO7, MMP28, FAH, OVCH2, SVIL,
SPTLC2, PGM1, COL4A1, DYNLT3, LZTR1, ACOT7, P4HA3, LAMB1, WWC2, S1PR3, NALCN, CYB5R3, DAP, TNFSF10, ADAMTS9, DNAH5, CDSN, ADAMTS1, NCDN, SSR3, MICU3, FSCN1, KLHL20, PANX1, CHRNB1,
DUSP8, CD2AP, WIPI1, CREB3, SEC24D, LCP1, RIOK3, TUFT1, PCYOX1, TMBIM1, NPAS2, MIGA1, CKAP4, CDH10, GDF6, LAMC2, MYOM3, HBEGF, TUSC3, RARRES2, NPHP3, GPR108, CLIC1, SH3RF2, PPIC,
TSPAN10, TNFRSF21, TMEM200A, CAVIN1, HECTD2, GBP2, SLAMF8, ACTG2, KIAA1217, IFI27, ELFN2, FKBP14, R3HDM4, FAM114A1, MYL12A, UCN2, VAMP3, DIMT1, HOXB8, PCOLCE, ANXA1, SCT, CPQ, CD82, MXRA7,
PTPRE, SLC2A10, CNEP1R1, DPH3, COMP, MFAP3L, CAPZA2, MEAK7, ATP6AP2, UGP2, CTTN, CNIH1, CHPF2, NIPSNAP3A, RNF149, ARHGEF40, TLN1, SH3RF3, PLXDC2, LRCH1, ZBTB47, CREB3L2, COMMD1, IRAK2, EPDR1,
TMEM167B, SPRYD3, LARP6, MMADHC, AIG1, SYNGR2, SLC3A2, MARCHF4, A1BG, SPARC, AMPD2, BECN1, PIEZO1, MACROH2A1, IGFL3, HTR2A, COL1A2, MFGE8, CNPY4, NXPH3, BET1, MCAM, COL12A1, PXDN, B4GALNT1,
TWIST2, SYNC, CYB5R1, IRX3, DUS1L, ARCN1, H2AC4, GALNT10, PYGL, PRSS22, EDEM1, TRIM16L, ARPC5, SLC2A3, SIK1, CLDN1, IGIP, SEC61A1, ELL2, IFNGR2, FBN1, KRT15, KLC1, MAN2A1, AGRN,
COL15A1, IGDCC4, DOCK5, IFT20, CSRP2, CALCRL, SLC25A28, ZDHHC8, CST6, OST4, PALLD, DRD4, APRT, GSTM3, NRBP2, MAP3K7CL, ASPHD1, OTULINL, FKBP9, COL1A1, ULBP3, TRIM16, WNT5A, IFI27L2, MGAT5,
CHSY3, TIMM17A, CYB561D2, SLC17A5, IL6, NLRP10, GBP1, RAB40AL, TRAK1, PLXNA3, SORCS3, ITGA2, DPP9, SLC44A1, PYCR1, MARVELD1, WNT7B, NDNF, AMZ1, CORO6, MAPRE3, PRKCI, HSPB3, LURAP1L, COL7A1,
NEDD4L, POPDC3, EHD2, CPPED1, TRAPPC4, HPCAL1, ITGB3, SH3PXD2A, SLC2A14, GPSM1, IDUA, NEK7, SHARPIN, CERCAM, NAGK, RWDD4, LRRC17, CFH, EHD4, ZDHHC1, DPYSL3, ACADVL, LRP11, NPPB, CMTM7,
PPP2R5B, EDF1, RXYLT1, ITPR3, ACTC1, RASSF3, SNPH, MMP24, ARL1, FADS3, TTC7B, DLX5, FRMD6, PMEPA1, RGS2, CCNY, SPCS3, EPHX1, STIM1, ZBTB4, TMEM35B, OAZ1, OXTR, BICDL1, FHL2,
APBA1, COMMD8, NBL1, EXOSC4, RCN3, ITGB6, IL11, UBE2B, ZNFX1, FBXL18, RHOD, SLC35F5, GBP3, WNK4, PHLDB3, ADRA2A, COG1, HSPB1, STARD13, FAM174A, PERP, POLRMT, CFAP45, FBXO2, DVL1P1,
PRXL2C, TGFBI, PPP1R13B, ASPN, IL27RA, KDELR2, ATP8B2, HACD1, ETHE1, GLS, COPG1, PKP3, BIRC3, KLF5, TTLL11, TSPAN13, PLGRKT, NOMO3, KLHL18, MAN1A1, CNIH3, LTO1, CELSR1, PLPP4, CLIC4,
PPME1, P3H4, ZDHHC7, NLRC5, GPR68, DUSP6, PHLDA2, H2BC13, GCLM, VSTM2L, TSC22D3, TNS1, MYDGF, SERP1, MLLT11, TBX18, LYPD6B, NECTIN2, TSHZ3, UFM1, SOWAHC, DR1, SH3BGRL, PIBF1, KCTD9,
ROR1, CITED2, ULBP1, AK1, KDM6B, BAK1, ANKRD1, ATF1, SGK1, TBC1D2, SUSD6, MLPH, TPRG1L, ANKRD13A, EHD1, EPS15L1, STK17B, PTS, DDAH1, SIK3, SIAH2, HSD17B6, ELOVL1, CLIC3, NETO1,
CALM2, MLLT3, TUBB6, FCHSD1, TRNP1, COPZ2, UBC, VAMP1, TBC1D8B, RASA2, MB21D2, MARCHF3, ABHD5, SSC5D, ITGB1BP1, INF2, OMD, SERPINF1, RGS1, CCIN, KRABD5, PSME4, DRAM2, ARF4, CHPF,
ACAD11, KREMEN1, TNFRSF10A, COL6A2, STYK1, TVP23C-CDRT4, MAPK12, ADAM12, CMPK1, GSAP, LGALS1, AMIGO2, EN1, MEF2D, ATP6V0E1, RILPL1, F13A1, SFT2D1, KLF2, KIF1C, STX12, TMEM106A, SLC1A5, RPS6KA2, MOK,
SLC1A1, HCFC2, CPED1, ATP13A2, SLC2A1, CTSO, SMAGP, RNASET2, CUBN, RAB40A, ACTA2, CCDC158, TPPP, HYCC1, GGCX, KCNN4, COXFA4L2, CRYL1, NTM, HERC3, LMOD1, TRADD, SHROOM2, HMGA2, SEMA4F,
STX4, TESK1, FAM229B, HOXB5, ABL1, TRHDE, MAP1LC3B2, KCTD5, ADAMTS6, SLC15A4, TIMP3, RIT1, ARID3A, DUSP10, FOXD1, NFASC, FBLIM1, ANKLE2, ERC1, SYNPO, PARVA, GNPNAT1, ANKRD44, MRPL14, CLMP,
BAG2, SMURF2, MYL9, NT5E, NUP42, COPB1, KCTD4, GPX8, PTGDS, POLR3D, TENM3, ADGRL4, PLD5, FOXF1, DNAJB4, RASSF4, GPATCH2, ITGB5, RINT1, TXNDC9, TMEM117, STOML1, FMN1, MLXIP, TP53I13,
GDF5, SNTB2, BNC1, SEMA3C, TMEM215, ZBTB38, SLITRK6, HSF2BP, ARPC5L, IFI27L1, SLC17A9, TMEM175, EPG5, CDC37L1, DUSP7, SERPINE1, B3GNT2, NUS1, DAB2, CD274, TMEM59, PLCB4, XDH, SLC20A1, AGAP3,
RBMS2, CCN2, VASP, TUBB2A, ULBP2, HID1, SLC19A2, MAP1A, BOK, NIPAL3, CORO2B, SRPRB, GALNT5, SBDS, LRATD2, ANO4, RBP1, IL10RB, KLHL28, RASGRF2, ARSB, COL5A1, VCL, CYTL1, CLN5,
POU3F2, CHCHD10, RIPK2, SERINC3, RRAS, CORO1C, RABGEF1, COL6A3, TMED7-TICAM2, RABAC1, TGFBR2, GBE1, NIPSNAP3B, LOXL1, PCYT1A, RNASEL, FNDC1, GLIPR1, AHNAK, GINM1, ADGRF1, CARD11, BLZF1, FHDC1, TENM2,
SLC25A20, MMP2, PIK3CD, RABGAP1L, MFSD6, TGM2, HSPA8, PLA2G15, ZFHX2, TSLIG3A, PPM1K, LRP1, IGF1R, SLC10A3, PDXK, DUSP3, LENG8, RANBP17, CCN1, MOCOS, TFAP2A, TMEFF2, PDCD1LG2, COXFA4, THEMIS2,
TLL2, RALB, S100A16, LAYN, SH2B3, ADGRA2, SPTBN5, CENPT, DENND1B, REEP5, CEMIP2, NECTIN4, KRT17, YPEL2, CRACDL, SLITRK1, UGCG, NCKAP5L, KIAA1191, H1-2, TNFAIP2, WFDC3, MRC2, ITPKA, INTU,
HOXB3, TVP23C, PGK1, UBE2Q2, AVEN, ALKBH6, EDIL3, SLC30A5, FBXL4, BFAR, KLHL17, RTL8C, BHLHE40, MMP11, DSP, DES, CREB3L1, PHETA2, MT2A, TMED9, TPST1, TMEM141, RAB40B, SLC41A2, CAMK2N2,
YWHAZ, UCK2, DCBLD2, GAS6, STYXL1, INA, LBH, IGFL2, RNFT1, TRIM58, ZFAND2A, FSTL1, YKT6, S100A6, NALF1, VAMP5, MED19, TMED3, AQP1, DCBLD1, ATAD1, TUBA4A, ERN1, SH3TC1, UGGT2,
SLC45A4, TIMM8A, SACK1H, PTRH1, GATA3, RRP8, AREG, CYS1, TAGLN, SEC16B, PTCHD4, TFE3, B4GALT1, JCAD, SETD3, EIF5A2, CCDC92, SLC36A1, ERRFI1, KIF13B, PRSS23, PMM1, MICOS10-NBL1, POMGNT1, GOLGA5,
CTBS, UQCC5, TPM2, KBTBD11, MICAL2, TLCD2, OGFRL1, NOMO1, GFPT2, FBXL8, SCRG1, LOXL2, PHLDA3, LMAN1, BOLA3, SELENOW, TMEM263, CNOT12, NRG1, RHBDF1, UCHL3, RFX8, VOPP1, TNFRSF10D, TMEM87B,
VKORC1L1, TACSTD2, SNX24, EPHX4, FLYWCH1, YBX3, HES2, PTGER2, SUSD1, CNST, TXNDC11, COL8A1, SSU72, ANTXR1, NHSL3, BAG3, PTPN1, MT1X, IL12A, TMEM167A, TSPAN2, CILP2, RIGI, CTSZ, KDELR3,
S100A11, HOXB6, CRLF1, ACBD3, CLIP4, GJB2, TRIB3, PLXNA1, XYLT2, TRAM2, F2RL1, CAVIN4, MPRIP, MELTF, ANGPTL2, DNAJB9, NAT9, CNN1, JAZF1, EGR1, SEMA3F, ARHGEF10, CHRNA1, SDC4, PLK3,
SAMD9L, HTR1D, CDR2L, HSPG2, SLC31A2, PLEC, EVA1B, PRKAB2, TNFRSF10C, CAVIN2, METTL22, HOXB7, FRAS1, FGF5, PICALM, TNFRSF10B, TAF13, TNFAIP3, TPBG, FKBP10, TRIB1, MAP3K10, SLC9A7, EDEM3, B4GALT7,
GABBR2, DOCK6, LUM, PLP2, TBX1, MAPK11, DEXI, BAIAP2, NIT2, NINJ2, AHDC1, ENTPD4, HIVEP2, DERA, IGFBP5, BIRC2, CCND1, TALDO1, KRT33A, RGS16, ARPC1B, LIMA1, COQ10B, STK38L, PAQR7,
SLC49A3, CMIP, METTL3, UBE2Z, TMED7, MAST3, CDK17, RFNG, SFRP4, CDK7, VEGFC, ADAMTS14, KCNG1, SMIM3, FLNC, PFKFB4, INHBB, UBL3, TSPAN9, DCUN1D3, ZNF622, DLGAP4, TBC1D4, ERP44, KLHL36,
RECK, ICAM1, EVA1A, HAPLN1, ZFP64, HS3ST3B1, UBTD1, TRAM1, SLC22A4, NR1H2, MAFK, TANGO2, TMEM63B, TICAM1, DKK3, MAST2, MED10, TMEM178A, BTBD10, RTL8B, KIF26B, GALNT15, HOMER1, MRPL17, COL4A2,
SPRYD7, SLC7A1, DUSP14, COLGALT1, KCTD11, ATOSB, EPPK1, DPH3P1, DGUOK, CDCP1, SELENOM, UBE2F, CDK6, MANBA, GPC1, ANKMY2, GOLT1B, TVP23B, SGPP1, GNAI2, MMP10, DUSP11, SLC38A5, HCN2, PDXDC2P,
KCNS1, RAC2, PLOD1, PAPPA, LOX, CD151, KRT79, CD63, PLEK2, PTRH2, RASL12, TTLL7, POLK, ISG15, SGMS1, PYROXD1, SPHK1, HECW1, SPR, LIMS1, EIF6, MYH9, THSD4, PLOD2, ELFN1,
VKORC1, FRMD8, ACTA1, GRB14, EPHA4, TXN, GABARAPL2, UAP1, AQP3, MAP1LC3A, RRP12, LMCD1, TBC1D9, SEC22B, EPS8L2, SPRED2, STX1B, ITPKC, LRP10, RELB, TMED2, FRMD8P1, COL8A2, DVL1, B4GALT6,
ABITRAM, ENTPD7, ME1, LMF2, ALDH2, HAPLN3, ASPHD2, CHIC2, HS3ST3A1, HOXB4, CALY, F3, CEBPB, SYDE2, ROS1, KPNA4, EREG, H2AC8, OGFOD2, MFAP5, NDUFV3, SLC35D2, LIN37, LOXL3, TPST2,
MPZL1, MED31, UAP1L1, DGKI, NDST1, BCL10, PEX6, SELENOT, TNFSF9, GALNT6, FAM174B, ADCY7, RTL8A, SLC35A3, P3H3, ALPK2, STK10, ANGPTL4, SH3BP5L, ENPP1, DUSP1, ECE1, MICAL3, ATP6V1D, FYN,
PNP, ERO1A, HAS1, CDIPT, ST8SIA2, PABPC1L, ADAMTSL5, TM2D1, MAP4, THBS1, KLF7, NPDC1, COBLL1, TRPV2, SLFN5, BRI3, PROCR, MMP14, CREG1, TNFRSF12A, CDC42BPB, KIAA0513, HHIPL1, PPFIBP1, SEC11C,
PLXND1, RGMB, GPR180, NPM3, P4HB, CAP1, FSTL3, RASA1, TMEM45A, CHIC1, COL4A4, ALDH1B1, DUSP5, SLC22A5, ATP11B, TRAK2, PLCL1, TMEM39A, DSTN, EXTL1, BST2, PAPLN, ADAMTS5, GDF15, CCND3,
RGS3, ACSL1, LGI3, EVC, TEX2, ARHGEF19, ZPR1, SPATS2, NES, ADAMTSL4, S100A10, SPOCD1, SEC61B, ZBTB7A, NRBF2, GALNT3, TNNC1, SACK1G, UCHL1, RAB11FIP5, MFSD1, PIAS3, ATOX1, NOMO2, TMEM138,
SRXN1, STAC, ARSJ, ZFC3H1, ADAMTSL1, TPM1, GSKIP, BCL2L1, GADD45G, LRRN4CL, KRT19, SPRN, ATP10D, GPS1, DSG2, SAT1, PDLIM1, TOR1B, ANKRD42, TAP1, MYL12B, KISS1, PTPN14, C2CD2L, FUCA1,
NNMT, GLT8D2, MAN2B2, SH3BGRL3, B2M, CLSTN2, SLC7A5, ELOA, GIT2, ATP6V1G1, AP3S1, BCAR3, SAMD4A, TPM4, SETD7, ZNF365, LIF
